COL4A1
Homo sapiens, miEAA, NPInter mature

microRNAs (89):
hsa-miR-526b-3p, hsa-miR-507, hsa-miR-758-3p, hsa-miR-548t-5p, hsa-miR-16-1-3p, hsa-miR-574-3p, hsa-miR-4325, hsa-miR-4272, hsa-miR-519d-3p, hsa-miR-3145-3p, hsa-miR-148a-3p, hsa-miR-544a, hsa-miR-129-2-3p, hsa-miR-570-3p, hsa-miR-591, hsa-miR-513b-5p, hsa-miR-1197, hsa-miR-513a-3p, hsa-miR-200c-3p, hsa-miR-205-3p, hsa-miR-518a-3p, hsa-miR-454-3p, hsa-miR-545-3p, hsa-miR-4458, hsa-miR-202-3p,
hsa-miR-562, hsa-miR-298, hsa-miR-637, hsa-miR-98-5p, hsa-miR-296-3p, hsa-miR-548k, hsa-miR-100-5p, hsa-miR-125a-3p, hsa-miR-4500, hsa-miR-411-3p, hsa-miR-511-5p, hsa-miR-21-3p, hsa-miR-626, hsa-miR-302f, hsa-miR-3152-3p, hsa-miR-593-3p, hsa-miR-1279, hsa-miR-29c-3p, hsa-miR-3157-5p, hsa-miR-590-3p, hsa-miR-337-3p, hsa-miR-124-3p, hsa-miR-7-1-3p, hsa-miR-506-3p, hsa-miR-9-3p,
hsa-miR-23b-3p, hsa-miR-1976, hsa-miR-1275, hsa-miR-3174, hsa-miR-93-3p, hsa-miR-200b-3p, hsa-miR-527, hsa-miR-624-3p, hsa-miR-4269, hsa-miR-646, hsa-miR-106a-3p, hsa-miR-29a-3p, hsa-miR-20b-3p, hsa-miR-138-2-3p, hsa-miR-33b-3p, hsa-miR-335-3p, hsa-miR-498-5p, hsa-miR-20a-3p, hsa-miR-767-3p, hsa-miR-15a-3p, hsa-miR-1224-3p, hsa-miR-495-3p, hsa-miR-193b-3p, hsa-miR-377-3p, hsa-miR-218-1-3p,
hsa-miR-23a-3p, hsa-miR-580-3p, hsa-miR-1294, hsa-miR-33a-3p, hsa-miR-429, hsa-miR-148b-3p, hsa-miR-17-3p, hsa-miR-769-3p, hsa-miR-3185, hsa-miR-106b-3p, hsa-miR-29b-2-5p, hsa-miR-421, hsa-miR-152-3p, hsa-miR-7-2-3p
